ID signaling pathway(Homo sapiens)
Homo sapiens, Harmonizome dataset WikiPathways Pathways 2014

Link: http://www.wikipathways.org/instance/WP53_r67360
Set type: pathway

Genes (16):
- MYOD1 (myogenic differentiation 1)
- ID3 (inhibitor of DNA binding 3)
- RBL1 (RB transcriptional corepressor like 1)
- SREBF1 (sterol regulatory element binding transcription factor 1)
- CDK2 (cyclin dependent kinase 2)
- PAX5 (paired box 5)
- ELK4 (ETS transcription factor ELK4)
- RBL2 (RB transcriptional corepressor like 2)
- ID2 (inhibitor of DNA binding 2)
- PAX2 (paired box 2)
- PAX8 (paired box 8)
- RB1 (RB transcriptional corepressor 1)
- ID1 (inhibitor of DNA binding 1)
- ELK1 (ETS transcription factor ELK1)
- ELK3 (ETS transcription factor ELK3)
- CCNE1 (cyclin E1)
